Organism: Rattus norvegicus
Source: Gene Ontology annotations
Aspect: biological process
Evidence codes: IBA biological aspect of ancestor; IEA electronic annotation; ISO sequence orthology; ISS sequence or structural similarity

Genes annotated directly (3):
- Dnajc17 (DnaJ heat shock protein family (Hsp40) member C17): involved in, IBA
- Dnajc17l1 (DnaJ heat shock protein family (Hsp40) member C17 like 1): involved in, IBA
- Tfip11 (tuftelin interacting protein 11): involved in, IEA; ISS; IBA; ISO

GO term: spliceosomal complex disassembly
Disassembly of a spliceosomal complex with the ATP-dependent release of the product RNAs, one of which is composed of the joined exons. In cis splicing, the other product is the excised sequence, often a single intron, in a lariat structure.
Identifier: GO:0000390
Synonyms: spliceosome complex disassembly
Parent terms: is a protein-RNA complex disassembly; part of mRNA splicing, via spliceosome
